microRNA set: GO0060318 definitive erythrocyte differentiation
Species: Mus musculus
Database: miEAA, miRWalk GO mature

microRNAs (8):
- mmu-let-7b-5p
- mmu-miR-136-5p
- mmu-miR-15a-5p
- mmu-miR-181a-5p
- mmu-miR-324-3p
- mmu-miR-340-5p
- mmu-miR-7b-5p
- mmu-miR-9-5p
